cellular response to hydrogen peroxide
Aspergillus nidulans FGSC A4, Gene Ontology annotations

Any process that results in a change in state or activity of a cell (in terms of movement, secretion, enzyme production, gene expression, etc.) as a result of a hydrogen peroxide (H2O2) stimulus.

Identifier: GO:0070301
Parent terms: is a cellular response to reactive oxygen species; is a response to hydrogen peroxide
Aspect: biological process
Evidence codes: IBA biological aspect of ancestor; IDA direct assay; IEA electronic annotation; IMP mutant phenotype

Genes annotated directly (7):
- catA (catalase catA): acts upstream of or within, IMP PMID:10589732; IMP PMID:8598056
- katG: involved in, IBA
- ANIA_05324 (protein dlpA): acts upstream of or within, IMP PMID:22634043
- sskA (protein sskA): acts upstream of or within, IMP PMID:17420584
- ste20: involved in, IEA
- tpsA: acts upstream of or within, IDA PMID:11429462; IMP PMID:11429462
- srrA: acts upstream of or within, IMP PMID:17420584
